Organism: Homo sapiens
Source: DisGeNET, all sources
Class: Finding

Score 0.1 to 0.3 (8):
- ALK (ALK receptor tyrosine kinase)
- LMO1 (LIM domain only 1)
- MYCN (MYCN proto-oncogene, bHLH transcription factor)
- SDHB (succinate dehydrogenase complex iron sulfur subunit B)
- TOP2A (DNA topoisomerase II alpha)
- PHOX2B (paired like homeobox 2B)
- HACE1 (HECT domain and ankyrin repeat containing E3 ubiquitin protein ligase 1)
- LIN28B (lin-28 RNA binding posttranscriptional regulator B)

Disease: Elevated urinary catecholamines
UMLS: C0241577
